microRNA set: CCDC159
Species: Homo sapiens
Database: miEAA, NPInter mature

microRNAs (11):
hsa-miR-1976, hsa-miR-205-5p, hsa-miR-212-5p, hsa-miR-23a-3p, hsa-miR-23b-3p, hsa-miR-26a-2-3p, hsa-miR-27b-3p, hsa-miR-3137, hsa-miR-325, hsa-miR-578, hsa-miR-643
